Organism: Danio rerio
Source: FishEnrichr library GO Biological Process GeneRIF Predicted zscore
Set type: genes predicted for the term from their co-expression with genes already linked to it

Genes (70):
dll4, ldb2a, cyp26b1, draxina, mmp14b, sim1a, jag1b, clcn2b, hes1, pdlim5a, srgap2, avpr1ab, abrab, zdhhc16a, runx1, vps39, fgfrl1b, cdh5, col12a1b, smad3a, klf2b, crb3a, zbtb33, ccdc80, mul2,
myog, fosl2, nphs1, fosab, serpine1, mef2cb, pkd2, gcgrb, ednraa, csrp1a, egr1, il6st, slc4a1b, lrp5, galr2b, tll1, smad9, nes, mtf1, egfra, myod1, cc2d2a, igf2b, robo4, rab6a,
pcdh15a, tnfrsf1a, tie1, tgfb1a, spred2b, quob, eng, nr5a1a, asic1a, pdgfrb, smad7, mthfd1a, lef1, hsp70.3, ltbp3, scube1, twsg1a, adgra2, rnpc3, aicda

Set: SMAD protein signal transduction (GO:0060395)
